dCMP deaminase activity
Xenopus tropicalis, Gene Ontology annotations

Catalysis of the reaction: dCMP + H2O = dUMP + NH4+.

Identifier: GO:0004132
Parent terms: is a hydrolase activity, acting on carbon-nitrogen (but not peptide) bonds, in cyclic amidines; is a deaminase activity
Aspect: molecular function
Evidence codes: IBA biological aspect of ancestor; IEA electronic annotation

Genes annotated directly (2):
- cdadc1 (cytidine and dCMP deaminase domain containing 1): enables, IBA
- dctd (dCMP deaminase): enables, IEA; IBA
